glucose transporter type 1 deficiency syndrome
Drosophila melanogaster, Alliance of Genome Resources disease annotations

A glucose metabolism disease characterized by deficient glucose transport over the blood-brain barrier and reduced glucose availability in the central nervous system that has material basis in mutation in the SLC2A1 gene on chromosome 1p34.2.

Identifier: DOID:0070560
Synonyms: Glucose transport defect, blood-brain barrier; glucose transporter protein syndrome; Glucose transporter type1 (GLUT-1) deficiency; GLUT1 deficiency syndrome; GLUT1DS; PROGRESSIVE EXTRAPYRAMIDAL MOVEMENT DISORDER
Parent terms: is a autosomal genetic disease; is a syndrome; is a glucose metabolism disease
Child terms with annotated genes: glucose transporter type 1 deficiency syndrome 1 (3); dystonia 9 (1); glucose transporter type 1 deficiency syndrome 2 (1)
Evidence codes: IEA electronic annotation

Associated genes (1):
- Glut1 (Glucose transporter 1): implicated via orthology, IEA based on SLC2A1 (Hsa)

Further genes annotated to more specific terms (2):
CG7882 sut2
